hsa-miR-556-5p
Homo sapiens, ENCORI (starBase), predicted sites supported by Argonaute CLIP-seq

Targets (858):
AADAT, AAK1, ABAT, ABCC1, ABHD10, ABI2, ABL1, ABL2, ABLIM1, AC005324.3, AC012184.2, AC105052.1, AC105052.3, ACAP2, ACER3, ACTR1B, ACVR2B, ADARB1, ADGRG6, ADH5, ADIPOR2, ADNP, ADNP2, ADRB1, AFG2B,
AGFG2, AGO1, AHCYL1, AHRR, AKAP13, AKAP8, AKIRIN1, ALG11, ALKBH5, ALPL, AMMECR1, AMOTL1, ANK3, ANKFY1, ANKRD1, ANKRD11, ANP32B, ANTXR2, ANXA5, AP1S2, AP2B1, AP5B1, APC, APLN, APLP2,
APMAP, APOBEC3C, APOLD1, APPL2, ARF3, ARIH1, ARL1, ARL2BP, ARL8A, ARMCX5-GPRASP2, ARPC5, ARPC5L, ARRDC3, ARV1, ASAP1, ATCAY, ATG12, ATG14, ATG2B, ATP10D, ATP11B, ATP6AP1, ATP6V0A1, ATP6V1A, ATP8A1,
ATRX, ATXN1, ATXN7L3, B3GNT5, B4GALT1, B4GALT5, BACE2, BAZ1B, BCAP31, BCAS3, BCCIP, BCL2L11, BCL2L2-PABPN1, BEND4, BET1L, BICD1, BIRC5, BLCAP, BLNK, BLOC1S5-TXNDC5, BMPR1A, BOLA3, BPNT2, BRCA1, BRI3,
BRK1, BTBD3, BTG2, BZW1, C1QTNF6, C1R, C21orf91, C2CD2, C2orf68, C9orf78, CAB39, CADM2, CALM3, CAMK2N2, CAMKK1, CAMSAP1, CAND1, CAP1, CAP2, CAPN7, CAPRIN1, CARD8, CASP7, CASZ1, CBX3,
CCDC14, CCDC18, CCN1, CCND1, CCPG1, CD274, CD4, CD46, CD59, CDC40, CDC42EP1, CDC42SE2, CDC50A, CDH1, CDIPT, CDK18, CDK6, CDKN1A, CEMIP2, CENPQ, CEP350, CFL1, CHAC1, CHD7, CHMP3,
CHST3, CHSY1, CHTF8, CIAO1, CKAP4, CLCN3, CLDN11, CLIP4, CLMP, CLU, CMSS1, CNIH1, CNNM4, CNOT6, CNOT6L, CNOT8, CNTN1, CNTN2, COG4, COG8, COL11A1, COL12A1, COL21A1, COMMD9, COPA,
COQ9, CORO7, COX7A2L, COX7B, CPSF6, CREB3L2, CREBRF, CREBZF, CRKL, CYB5R5, CYBC1, CYBRD1, CYFIP2, DAAM1, DAG1, DBT, DCAF7, DCN, DCTD, DCTN5, DCUN1D3, DCXR, DDIT4, DDX17, DDX19A,
DDX47, DDX6, DENR, DERL1, DERPC, DFFB, DHCR24, DHX15, DICER1, DIRAS2, DLAT, DNAJB4, DNAJB6, DNM1L, DOCK4, DPYSL2, DRAM1, DSP, DST, DSTN, DSTYK, DTX4, DUSP4, DUT, DVL3,
DYNLT3, DYRK2, EBP, EFCAB14, EIF2AK2, EIF2AK4, EIF2B1, EIF3I, EIF4A2, ELAVL2, ELL2, ENTPD1, ENTPD7, EPB41L1, EPDR1, EPG5, EPHA4, EPM2AIP1, EPS15, ERBB3, ERRFI1, ETNK1, EXOC1, EZR, FAM107B,
FAM124B, FAM168B, FAM171A1, FAM20B, FAM219A, FAM8A1, FAM91A1, FAR1, FBRS, FBXL12, FDFT1, FGF2, FGFR1OP2, FGFRL1, FHIP2A, FIBP, FKBP5, FKBP9, FLOT2, FLRT2, FN1, FNBP1L, FNDC3B, FOSL2, FOXK1,
FOXN2, FOXP1, FOXP4, FRYL, FSD1L, FSD2, FSTL1, G3BP1, GAK, GALNT2, GATAD1, GATAD2A, GATD1, GCC2, GCN1, GDAP1, GDPD1, GFOD2, GFPT1, GID4, GK5, GM2A, GMFB, GMPPB, GMPR2,
GNAI2, GNB1, GNB4, GNG2, GNPDA1, GNPNAT1, GOLGA3, GOLIM4, GOLT1B, GOPC, GPATCH2L, GPATCH8, GPC1, GPCPD1, GPI, GPR158, GPRASP3, GREB1L, GSE1, GTF2E2, GTF3C2, GTF3C4, GYS1, HAGHL, HEG1,
HELZ, HHAT, HIC2, HIF1A, HILPDA, HIPK1, HIPK2, HIPK3, HIVEP2, HLF, HMGA2, HMGN4, HNRNPDL, HNRNPU, HSD17B12, HSPA13, HTD2, HYOU1, IBA57, IER5, IFNAR1, IGF1R, IGF2BP2, IGF2BP3, IL13RA1,
IL17RD, IL18BP, ILK, INO80D, IRF2, ISLR, ISY1, ISY1-RAB43, ITCH, ITGA2, ITM2C, JPT2, KBTBD2, KCTD20, KIAA0930, KIF1A, KIF1B, KIF3B, KIF5A, KLF12, KLF13, KLF6, KLHL12, KLHL28, KPNA1,
KPNA4, KRR1, LEPROT, LIFR, LIMD1, LMO3, LMO4, LMOD3, LPGAT1, LRIG1, LRIG2, LRP6, LRRC57, LRRC59, LRRC8B, LRRTM2, LRRTM3, LSM11, MAF, MAGI3, MAK16, MAP2, MAP3K1, MAP3K9, MAPK1,
MAPK1IP1L, MARCHF6, MARS1, MBD4, MBNL3, MCAM, MCC, MCFD2, MDM2, MEAF6, MED13L, MED28, MEPCE, METTL2B, MEX3A, MFN2, MFNG, MGAT4A, MGAT5, MGLL, MGRN1, MIA3, MIB1, MICAL3, MICU1,
MIEF1, MIGA1, MLEC, MN1, MPHOSPH10, MPHOSPH6, MPPED1, MPZL1, MRI1, MRPL19, MRPL34, MRPL50, MRPS27, MRPS35, MTAP, MTCH2, MTF1, MTMR12, MTURN, MTUS1, MXD1, MXI1, MYCN, MYLK, MYO5A,
NAMPT, NARS1, NCEH1, NDC1, NEBL, NEDD8, NEFL, NEMP1, NFATC3, NFE2L2, NFIB, NIPAL3, NKTR, NLGN1, NMT1, NOL9, NOTCH2, NPHP3, NPHP3-ACAD11, NR3C1, NRP2, NSD2, NTN4, NTRK3, NUDT11,
NUDT21, NUMB, NUP210, OAZ1, OBI1, ODF2L, OPN3, ORMDL1, OSR2, OXSR1, PABPN1, PAFAH1B2, PALS2, PANK3, PAQR3, PAQR4, PARD6B, PAWR, PCBP1, PCBP2, PCDHB9, PCMTD2, PCNX4, PDCD4, PDCD6-AHRR,
PDE12, PDF, PDGFC, PDHX, PDIK1L, PDPK1, PDPR, PDRG1, PDS5A, PEA15, PEX11B, PGD, PGK1, PHF14, PHF20L1, PHF3, PHLPP2, PIEZO1, PIGM, PKIA, PKMYT1, PLEKHB2, PLIN3, PLS3, PLSCR4,
PLXNA2, PNKD, PNRC2, POFUT3, POGK, POLR2D, POLR2J3, PPARGC1B, PPM1A, PPM1G, PPM1K, PPP1CB, PPP1CC, PPP2R2A, PPP4R3A, PPP4R3B, PPTC7, PRDM15, PRICKLE2, PRKAA2, PRKAB2, PRKAR1A, PRKCH, PROX1, PSMC5,
PSME3, PSMF1, PSMG3, PSPC1, PTEN, PTGR3, PTPN4, PUM1, PURB, PVR, PXDC1, QKI, QNG1, QSOX1, QSOX2, RAB11A, RAB11FIP2, RAB21, RAB22A, RAB2A, RAB3B, RAB3D, RAB6B, RABEP1, RABL6,
RACGAP1, RAP1B, RAPH1, RASA1, RASAL2, RAVER2, RB1, RB1CC1, RBAK, RBBP9, RBFOX2, RBM47, RBMS2, RC3H2, RCOR1, REEP5, RFFL, RGL1, RGS3, RGS5, RHBDD1, RHOBTB1, RHOF, RIMOC1, RNASEH2C,
RND3, RNF138, RNF144A, RNF145, RNF19A, RNF220, RNF38, RNMT, RO60, RP2, RPL27A, RPP14, RPS6KA2, RREB1, RRM2B, RTN4, RUSF1, RXRA, S100A16, S1PR2, SAR1B, SASH1, SC5D, SCAMP5, SCD,
SDC1, SDE2, SDHA, SEC22C, SELENON, SEMA3A, SEPTIN8, SERBP1, SERTAD2, SESTD1, SETD4, SETD7, SF3A2, SFXN1, SGK1, SGO1, SGPP1, SGTA, SH3BGRL2, SH3BP5L, SH3PXD2A, SIK1, SIRT1, SKAP2, SLBP,
SLC17A5, SLC25A30, SLC26A2, SLC2A4, SLC31A1, SLC37A3, SLC38A2, SLC38A7, SLC44A1, SLC44A2, SLC5A3, SLC6A9, SLC71A2, SLC7A11, SLC7A2, SLC7A5, SLK, SLU7, SMAD4, SMAD9, SMAP1, SNTB2, SNX19, SNX27, SOD2,
SPAG9, SPATA2, SPEN, SPIN1, SPOCK2, SPON2, SREBF2, SRGAP1, SRM, SRSF6, SSH1, SSR1, ST6GALNAC3, STEAP3, STK25, STRN3, STX11, STX16, STX17, STX3, STX4, STXBP1, SUMO1, SUPT5H, SUPT7L,
SURF4, SYBU, SYNCRIP, SYNE2, SYNJ2BP, SYNM, SYNRG, SYPL1, TAF15, TAOK2, TARBP2, TBC1D4, TBC1D5, TBCCD1, TBL1XR1, TBP, TCAIM, TCEAL7, TEAD1, TET3, TFAM, TIAL1, TIMM10B, TJP1, TK2,
TM4SF1, TMBIM6, TMCC1, TMED5, TMED7, TMEM106B, TMEM132A, TMEM14C, TMEM192, TMEM248, TMEM258, TMEM259, TMEM43, TMEM50B, TMF1, TMOD2, TMOD3, TMTC3, TNPO1, TNRC6B, TNS3, TOB2, TOGARAM1, TOMM70, TOP3B,
TOX, TP53INP2, TPGS2, TPM1, TPPP, TPR, TPRG1L, TRAK1, TRAPPC10, TRAPPC6B, TRIM44, TRIM65, TRPC4AP, TSC1, TSC22D2, TSEN15, TTN, TTPAL, TTYH3, TUBA1B, TXNDC5, U2SURP, UBE2D3, UBE2H, UBE2R2,
UBE4A, UBN2, UBQLN4, UBR7, UBXN7, UCK2, UGGT1, UHMK1, UNC13B, UNKL, UPK3BL1, UPK3BL2, USH1C, USP22, USP31, USP6NL, UTP14C, VAMP3, VCF1, VCPKMT, VDR, VGLL3, VIPAS39, VPS13C, WASHC2A,
WDFY2, WDR26, WDR31, WDR36, WDR37, XPO1, XPO6, XRCC2, YES1, YPEL2, YRDC, YWHAB, YWHAE, YY1, ZBED4, ZBTB33, ZBTB39, ZBTB41, ZCCHC3, ZDHHC17, ZDHHC18, ZDHHC7, ZFAND5, ZFHX3, ZFP90,
ZFP91, ZFX, ZMAT2, ZMIZ1, ZNF141, ZNF217, ZNF232, ZNF263, ZNF264, ZNF286A, ZNF3, ZNF322, ZNF33A, ZNF37A, ZNF398, ZNF460, ZNF516, ZNF529, ZNF571, ZNF587, ZNF589, ZNF618, ZNF625, ZNF664, ZNF770,
ZNFX1, ZNHIT1, ZNRF3, ZSWIM6, ZWINT, ZXDA, ZYG11B, ZZZ3
